Organism: Homo sapiens
Source: Enrichr library Azimuth 2023
Set type: marker genes of a cell type
Resource: https://azimuth.hubmapconsortium.org/

Genes (9):
CCL4, CCL5, CD7, CST7, CTSW, GNLY, GZMB, NKG7, PRF1

Set: Lung V2 (HLCA)-ann Finest level-NK Cells
